Gene list: CW-2
Species: Homo sapiens
Database: Harmonizome dataset GDSC Cell Line Gene Expression Profiles
Description: A immortal human colon-derived cell line cell that has the characteristics: Colon carcinoma. CEA-positive, nude mouse-transplantable. (Cell Line Ontology, CLO_0050626)
Set type: cell line
Association: gene-cell line associations by differential expression of gene across cell lines
Measurement: gene expression by microarray

High expression (261):
REG1A, REG1B, KCTD15, KLKB1, HERC6, TXNRD3, ATP9B, CASP6, IVD, UNG, REG3A, CEL, STARD7, ACADS, GPD1, SLC25A11, CELP, LRFN3, MUC3B, EPHB2, PHF7, ADH6, HDHD3, MRPL57, GPR35,
PTGES2, TMEM161A, GRWD1, DCAF11, ATG4B, MMACHC, POLR1C, CDHR1, NAA80, CASP5, REEP4, MLEC, SUPT4H1, DOCK5, SARM1, BCL2L14, ATP5F1D, PRPF19, ACOT11, PLA2G3, ABCB1, HTR1D, TELO2, SLC25A10, TRMU,
THRA, CDX1, SIGIRR, MINK1, WDR18, TMEM62, SULT2A1, EPS8L3, ETHE1, EWSR1, CDX2, BLOC1S1, NAT2, HAAO, SLC7A8, ARHGEF10L, ACTR1B, LRRC19, DECR2, PPCDC, CASK, SEMG1, NR1I2, PNLIPRP2, HARS2,
RPP21, OLFM4, COQ4, STXBP6, PRMT7, DGCR8, MRPL4, ARSL, GSS, P4HTM, SLC2A8, MRPL52, STK11, BCL7C, PEBP1, RRP1, DNPEP, ECHS1, GPN2, POLR2A, TUBAL3, CHMP4A, GMPPB, FBXO46, SPINK4,
G6PC3, SLC19A1, NUBP2, TIMP4, CRTC1, GPA33, ALG13, RNF43, CYB561D2, NAA10, YIPF2, MEN1, SAFB2, SF3B3, LY6G5C, KATNB1, DPEP1, DHRS4, BTNL3, SNRPA, NXF3, SLC6A20, PTPRO, PCK2, MTG1,
ARPC4, COX7A2, SETD3, TLN2, SLC12A2, SELENBP1, MRPL2, NUDT15, NT5DC3, GPR3, TSPAN32, MLST8, OR2B6, BTBD2, IL3, RBM10, SFMBT1, SCLY, MLXIPL, ZNHIT2, MCAT, CBLC, MYO15B, CEP43, GPR157,
NDUFS7, PPP6C, IQSEC2, CDHR5, PRSS16, MZF1, HNRNPL, CA1, USH1C, SLC35D2, YBX2, CDC42EP1, CRNN, CXCL3, PPARA, DDIT4, PLIN1, ERN2, DEPDC5, RMND5B, TNK1, ZNF282, MRPL23, PRKCSH, VIPR1,
DDAH1, GIPC2, PRR15L, CYP2A13, H2AX, NDUFA9, CALML4, PRR7, SLC12A9, HNF1B, E2F8, CYP2J2, ASF1B, TTLL12, PLEKHJ1, MKS1, FAAH, PLA2G12A, REPIN1, CAPN15, ENDOG, TRIM10, MPST, MYH4, HBA2,
GSTM4, SLC66A2, JUND, IRF7, CPS1, LY6G6D, LGALS9, UQCRC1, PLA2G2A, NDUFA13, HBBP1, LPAR2, PELP1, EI24, NRL, SH3GL2, ZNF408, TFR2, HEPH, CCL24, ATP6V0A1, RPIA, RECQL5, SAMM50, SCO2,
HNRNPAB, GSPT1, SEMA4G, MAP2K6, LCN2, ZNF219, BANP, MACROH2A1, WWP2, RAMP1, SLC43A1, NAT8B, MYO1A, TRIM15, MGAT5, OVGP1, EXOSC1, FCGBP, EBP, FZD5, DHX58, FUT2, CSNK1G2, CEPT1, TRAK1,
TECR, PA2G4, SLC5A1, CPT2, AAMP, LZTR1, GCAT, SNAPC4, PTPN21, GBF1, IER2

Low expression (146):
- SWAP70 (switching B cell complex subunit SWAP70)
- OSBPL8 (oxysterol binding protein like 8)
- UBE2Q1 (ubiquitin conjugating enzyme E2 Q1)
- SSR3 (signal sequence receptor subunit 3)
- ARFGAP3 (ARF GTPase activating protein 3)
- PRDX4 (peroxiredoxin 4)
- PPP1CB (protein phosphatase 1 catalytic subunit beta)
- TXNDC9 (thioredoxin domain containing 9)
- AP4S1 (adaptor related protein complex 4 subunit sigma 1)
- UBE3B (ubiquitin protein ligase E3B)
- WWC2 (WW and C2 domain containing 2)
- H2BC8 (H2B clustered histone 8)
- ZMAT3 (zinc finger matrin-type 3)
- USP6 (ubiquitin specific peptidase 6)
- PIGN (phosphatidylinositol glycan anchor biosynthesis class N)
- TM9SF3 (transmembrane 9 superfamily member 3)
- WNK1 (WNK lysine deficient protein kinase 1)
- COMMD10 (COMM domain containing 10)
- RALGAPB (Ral GTPase activating protein non-catalytic subunit beta)
- COPS8 (COP9 signalosome subunit 8)
- UGP2 (UDP-glucose pyrophosphorylase 2)
- CEP57 (centrosomal protein 57)
- TCEA2 (transcription elongation factor A2)
- GLYR1 (glyoxylate reductase 1 homolog)
- PLOD2 (procollagen-lysine,2-oxoglutarate 5-dioxygenase 2)
- DNAJC13 (DnaJ heat shock protein family (Hsp40) member C13)
- RECQL (RecQ like helicase)
- COPS5 (COP9 signalosome subunit 5)
- TRIP4 (thyroid hormone receptor interactor 4)
- NAA15 (N-alpha-acetyltransferase 15, NatA auxiliary subunit)
- CDK14 (cyclin dependent kinase 14)
- ANK2 (ankyrin 2)
- ORC3 (origin recognition complex subunit 3)
- LMTK2 (lemur tail kinase 2)
- ZNF281 (zinc finger protein 281)
- DYNC1LI1 (dynein cytoplasmic 1 light intermediate chain 1)
- DNAJB14 (DnaJ heat shock protein family (Hsp40) member B14)
- TMEM14B (transmembrane protein 14B)
- GAMT (guanidinoacetate N-methyltransferase)
- ICE1 (interactor of little elongation complex ELL subunit 1)
- SOAT1 (sterol O-acyltransferase 1)
- H2BC12 (H2B clustered histone 12)
- PSMC2 (proteasome 26S subunit, ATPase 2)
- MCTP1 (multiple C2 and transmembrane domain containing 1)
- RAB31 (RAB31, member RAS oncogene family)
- ACTR2 (actin related protein 2)
- VIM (vimentin)
- CBX6 (chromobox 6)
- SAMSN1 (SAM domain, SH3 domain and nuclear localization signals 1)
- QKI (QKI, KH domain containing RNA binding)
- USO1 (USO1 vesicle transport factor)
- MSH6 (mutS homolog 6)
- SETX (senataxin)
- LAX1 (lymphocyte transmembrane adaptor 1)
- LARP7 (La ribonucleoprotein 7, transcriptional regulator)
- SPEG (striated muscle enriched protein kinase)
- SIPA1 (signal-induced proliferation-associated 1)
- RNF2 (ring finger protein 2)
- WDR33 (WD repeat domain 33)
- GLO1 (glyoxalase I)
- PNMA1 (PNMA family member 1)
- PLCL2 (phospholipase C like 2)
- WWC3 (WWC family member 3)
- KLK7 (kallikrein related peptidase 7)
- MCC (MCC regulator of Wnt signaling pathway)
- DHX35 (DEAH-box helicase 35)
- PCYOX1 (prenylcysteine oxidase 1)
- TRIM23 (tripartite motif containing 23)
- UBTD1 (ubiquitin domain containing 1)
- E2F5 (E2F transcription factor 5)
- PLAT (plasminogen activator, tissue type)
- WDR55 (WD repeat domain 55)
- ASAP1 (ArfGAP with SH3 domain, ankyrin repeat and PH domain 1)
- SNX2 (sorting nexin 2)
- KRT32 (keratin 32)
- UTP11 (UTP11 small subunit processome component)
- FNBP1 (formin binding protein 1)
- BPGM (bisphosphoglycerate mutase)
- RNF146 (ring finger protein 146)
- ZNF331 (zinc finger protein 331)
- MRC2 (mannose receptor C-type 2)
- INSIG2 (insulin induced gene 2)
- SMAD5 (SMAD family member 5)
- UBE2W (ubiquitin conjugating enzyme E2 W)
- NPAT (nuclear protein, coactivator of histone transcription)
- CNTFR (ciliary neurotrophic factor receptor)
- SNX24 (sorting nexin 24)
- ANKRD7 (ankyrin repeat domain 7)
- MAGEB2 (MAGE family member B2)
- DRD2 (dopamine receptor D2)
- HDGFL3 (HDGF like 3)
- NIPSNAP3B (nipsnap homolog 3B)
- RIT1 (Ras like without CAAX 1)
- ZNF350 (zinc finger protein 350)
- TF (transferrin)
- SLC20A2 (solute carrier family 20 member 2)
- FXR1 (FMR1 autosomal homolog 1)
- CHN1 (chimerin 1)
- ATP8A2 (ATPase phospholipid transporting 8A2)
- SPATS2 (spermatogenesis associated serine rich 2)
- ADAMDEC1 (ADAM like decysin 1)
- NPTXR (neuronal pentraxin receptor)
- CCDC88A (coiled-coil and HOOK domain protein 88A)
- ATP11B (ATPase phospholipid transporting 11B (putative))
- ATG16L1 (autophagy related 16 like 1)
- GNA13 (G protein subunit alpha 13)
- WDR37 (WD repeat domain 37)
- CLINT1 (clathrin interactor 1)
- FARP1 (FERM, ARH/RhoGEF and pleckstrin domain protein 1)
- CHD9 (chromodomain helicase DNA binding protein 9)
- DNAJA1 (DnaJ heat shock protein family (Hsp40) member A1)
- NFKBIE (NFKB inhibitor epsilon)
- CHST3 (carbohydrate sulfotransferase 3)
- RDX (radixin)
- ATP13A3 (ATPase 13A3)
- RGS20 (regulator of G protein signaling 20)
- MAP7D1 (MAP7 domain containing 1)
- IDS (iduronate 2-sulfatase)
- RPS6KB1 (ribosomal protein S6 kinase B1)
- USP24 (ubiquitin specific peptidase 24)
- CALB2 (calbindin 2)
- KALRN (kalirin RhoGEF kinase)
- GPNMB (glycoprotein nmb)
- ZC3H7A (zinc finger CCCH-type containing 7A)
- NPHS1 (NPHS1 adhesion molecule, nephrin)
- SLC7A9 (solute carrier family 7 member 9)
- SLC25A12 (solute carrier family 25 member 12)
- BAZ1A (bromodomain adjacent to zinc finger domain 1A)
- OR2H2 (olfactory receptor family 2 subfamily H member 2)
- DTNB (dystrobrevin beta)
- PLIN3 (perilipin 3)
- THBS3 (thrombospondin 3)
- BICC1 (BicC family RNA binding protein 1)
- UBR2 (ubiquitin protein ligase E3 component n-recognin 2)
- SEMA3A (semaphorin 3A)
- MEF2A (myocyte enhancer factor 2A)
- MPV17 (mitochondrial inner membrane protein MPV17)
- SIAH2 (siah E3 ubiquitin protein ligase 2)
- YPEL5 (yippee like 5)
- XRCC5 (X-ray repair cross complementing 5)
- NR3C1 (nuclear receptor subfamily 3 group C member 1)
- CUL1 (cullin 1)
- ARIH1 (ariadne RBR E3 ubiquitin protein ligase 1)
- PPP1R2 (protein phosphatase 1 regulatory inhibitor subunit 2)
- PIAS3 (protein inhibitor of activated STAT 3)
- CRIP2 (cysteine rich protein 2)
